GO term: positive regulation of dendrite morphogenesis
Species: Canis lupus familiaris
Database: Gene Ontology annotations
Description: Any process that activates or increases the frequency, rate or extent of dendrite morphogenesis.
Identifier: GO:0050775
Synonyms: up regulation of dendrite morphogenesis; up-regulation of dendrite morphogenesis; upregulation of dendrite morphogenesis
Parent terms: is a positive regulation of cell morphogenesis; is a positive regulation of cell projection organization; is a regulation of dendrite morphogenesis; is a positive regulation of neurogenesis
Regulates: positively regulates dendrite morphogenesis
Child terms with annotated genes: positive regulation of dendritic spine morphogenesis (4)
Aspect: biological process
Evidence codes: IBA biological aspect of ancestor; IEA electronic annotation

Genes annotated directly (3):
- CDKL3 (cyclin dependent kinase like 3): involved in, IBA; IEA
- OBSL1 (obscurin like cytoskeletal adaptor 1): involved in, IBA; IEA
- SS18L1 (SS18L1 subunit of BAF chromatin remodeling complex): involved in, IBA; IEA

Genes annotated directly: involved in, IEA (6):
FBXW8, CUL7, CUX2, CAPRIN2, ANKRD27, CAPRIN1

Further genes annotated to more specific terms (1):
DBNL
